ZNF570 (Homo sapiens): relations recorded in MSigDB transcription factor motif sets

ZNF570 has its expression controlled by ALX4; MAF; MEIS1; STAT1.